# Dorsal Inhibitory Neuron 5, spinal cord

Organism: Homo sapiens
Source: Human Reference Atlas ASCT+B tables
Organ: spinal cord
References: https://doi.org/10.1016/j.neuron.2023.01.007

Gene markers (3):
CDH7, CDHR3, ADARB2

Located in: lumbar spinal cord dorsal horn
